# noradrenergic neuron development (GO:0003358)

Organism: Mus musculus
Source: miEAA, GO Annotations indirect mature

microRNAs (9):
mmu-miR-743b-3p, mmu-miR-598-3p, mmu-miR-223-3p, mmu-miR-375-3p, mmu-miR-340-5p, mmu-miR-17-5p, mmu-miR-362-3p, mmu-miR-329-3p, mmu-miR-743a-3p
